Organism: Homo sapiens
Source: Probes & Drugs

Targets (4):
- CYP2C9 (cytochrome P450 family 2 subfamily C member 9): biochemical pActivity 5.6
- CYP3A4 (cytochrome P450 family 3 subfamily A member 4): biochemical pActivity 5.0
- HSD17B10 (hydroxysteroid 17-beta dehydrogenase 10): biochemical pActivity 4.4
- NFKB1 (nuclear factor kappa B subunit 1): biochemical pActivity 5.1

Compound: DIOA
